# Rare isolated myopia ORPHA:98619

Organism: Homo sapiens
Source: Enrichr library Orphanet Augmented 2021
Set type: genes associated with a disease
Resource: http://www.orphadata.org/

Genes (103):
- MFSD12 (major facilitator superfamily domain containing 12)
- RPUSD1 (RNA pseudouridine synthase domain containing 1)
- FAM174C (family with sequence similarity 174 member C)
- NCLN (nicalin)
- ATG101 (autophagy related 101)
- TSR3 (TSR3 ribosome maturation factor)
- UBTD1 (ubiquitin domain containing 1)
- PUF60 (poly(U) binding splicing factor 60)
- YIPF3 (Yip1 domain family member 3)
- KIAA2013 (KIAA2013)
- HACL2 (2-hydroxyacyl-CoA lyase 2)
- MPG (N-methylpurine DNA glycosylase)
- PLOD1 (procollagen-lysine,2-oxoglutarate 5-dioxygenase 1)
- LRPAP1 (LDL receptor related protein associated protein 1)
- MTX1 (metaxin 1)
- AP2S1 (adaptor related protein complex 2 subunit sigma 1)
- COX8A (cytochrome c oxidase subunit 8A)
- SLC39A13 (solute carrier family 39 member 13)
- MLF2 (myeloid leukemia factor 2)
- FKBP2 (FKBP prolyl isomerase 2)
- GBA1 (glucosylceramidase beta 1)
- NAGLU (N-acetyl-alpha-glucosaminidase)
- MGAT1 (alpha-1,3-mannosyl-glycoprotein 2-beta-N-acetylglucosaminyltransferase)
- COMMD5 (COMM domain containing 5)
- TIMM13 (translocase of inner mitochondrial membrane 13)
- LMAN2 (lectin, mannose binding 2)
- JOSD2 (Josephin domain containing 2)
- PLA2G15 (phospholipase A2 group XV)
- PGLS (6-phosphogluconolactonase)
- POLR2E (RNA polymerase II, I and III subunit E)
- RABAC1 (Rab acceptor 1)
- CHID1 (chitinase domain containing 1)
- POLR2L (RNA polymerase II, I and III subunit L)
- TPRA1 (transmembrane protein adipocyte associated 1)
- RBM42 (RNA binding motif protein 42)
- NME3 (NME/NM23 nucleoside diphosphate kinase 3)
- LYPLA2 (lysophospholipase 2)
- TMED1 (transmembrane p24 trafficking protein 1)
- TMEM115 (transmembrane protein 115)
- PLIN3 (perilipin 3)
- TMEM147 (transmembrane protein 147)
- ATP6V0B (ATPase H+ transporting V0 subunit b)
- COPE (coat protein complex I subunit epsilon)
- SSNA1 (SS nuclear autoantigen 1)
- DDOST (dolichyl-diphosphooligosaccharide--protein glycosyltransferase non-catalytic subunit)
- YIF1A (Yip1 interacting factor homolog A, membrane trafficking protein)
- MYDGF (myeloid derived growth factor)
- HM13 (histocompatibility minor 13)
- MICOS13 (mitochondrial contact site and cristae organizing system subunit 13)
- PHPT1 (phosphohistidine phosphatase 1)
- YIPF2 (Yip1 domain family member 2)
- ADRM1 (ADRM1 26S proteasome ubiquitin receptor)
- CHMP1A (charged multivesicular body protein 1A)
- TSSC4 (tumor suppressing subtransferable candidate 4)
- MUL1 (mitochondrial E3 ubiquitin protein ligase 1)
- RER1 (retention in endoplasmic reticulum sorting receptor 1)
- CD151 (CD151 molecule (Raph blood group))
- AGPAT2 (1-acylglycerol-3-phosphate O-acyltransferase 2)
- BSG (basigin (Ok blood group))
- LMF2 (lipase maturation factor 2)
- TSPAN4 (tetraspanin 4)
- SNX17 (sorting nexin 17)
- AURKAIP1 (aurora kinase A interacting protein 1)
- NPC2 (NPC intracellular cholesterol transporter 2)
- B3GAT3 (beta-1,3-glucuronyltransferase 3)
- TMED9 (transmembrane p24 trafficking protein 9)
- COLGALT1 (collagen beta(1-O)galactosyltransferase 1)
- ELOB (elongin B)
- SNAPC2 (small nuclear RNA activating complex polypeptide 2)
- SDF4 (stromal cell derived factor 4)
- UQCRC1 (ubiquinol-cytochrome c reductase core protein 1)
- ADPRS (ADP-ribosylserine hydrolase)
- SLC75A1 (solute carrier family 75 member 1)
- GPAA1 (glycosylphosphatidylinositol anchor attachment 1)
- SURF4 (surfeit 4)
- PGAP6 (post-GPI attachment to proteins 6)
- PLOD3 (procollagen-lysine,2-oxoglutarate 5-dioxygenase 3)
- TAX1BP3 (Tax1 binding protein 3)
- MRPL28 (mitochondrial ribosomal protein L28)
- SLC38A10 (solute carrier family 38 member 10)
- C1orf122 (chromosome 1 open reading frame 122)
- RNH1 (ribonuclease/angiogenin inhibitor 1)
- EIF6 (eukaryotic translation initiation factor 6)
- BRMS1 (BRMS1 transcriptional repressor and anoikis regulator)
- BCAP31 (B cell receptor associated protein 31)
- P3H2 (prolyl 3-hydroxylase 2)
- VKORC1 (vitamin K epoxide reductase complex subunit 1)
- CTSD (cathepsin D)
- FBXW5 (F-box and WD repeat domain containing 5)
- BCKDK (branched chain keto acid dehydrogenase kinase)
- SLC35B2 (solute carrier family 35 member B2)
- NDUFB7 (NADH:ubiquinone oxidoreductase subunit B7)
- B4GALT7 (beta-1,4-galactosyltransferase 7)
- SCO2 (synthesis of cytochrome C oxidase 2)
- SLC52A2 (solute carrier family 52 member 2)
- COPS7A (COP9 signalosome subunit 7A)
- NDUFA11 (NADH:ubiquinone oxidoreductase subunit A11)
- SLC39A1 (solute carrier family 39 member 1)
- TMEM208 (transmembrane protein 208)
- ZDHHC12 (zDHHC palmitoyltransferase 12)
- GRN (granulin precursor)
- SDF2L1 (stromal cell derived factor 2 like 1)
- TSPO (translocator protein)
